# MK-7622

Organism: Homo sapiens
Source: Probes & Drugs

Targets (4):
- CYP2C9 (cytochrome P450 family 2 subfamily C member 9): biochemical pActivity 4.88
- CHRM1 (cholinergic receptor muscarinic 1): positive allosteric modulator, allosteric modulator; cellular pActivity 7.65; drug target
- ALOX5 (arachidonate 5-lipoxygenase): biochemical pActivity 5.36
- KCNH2 (potassium voltage-gated channel subfamily H member 2): biochemical pActivity 4.22
